Organism: Mus musculus
Source: miEAA, NPInter mature

microRNAs (5):
mmu-miR-10a-3p, mmu-miR-10b-3p, mmu-miR-145a-3p, mmu-miR-16-1-3p, mmu-miR-470-3p

microRNA set: Ccpg1
